contractile ring
Arabidopsis thaliana, Gene Ontology annotations

A cytoskeletal structure composed of filamentous protein that forms beneath the membrane of many cells or organelles, in the plane of cell or organelle division. Ring contraction is associated with centripetal growth of the membrane that divides the cytoplasm of the two daughter cells or organelles.

Identifier: GO:0070938
Parent terms: is a cellular anatomical structure
Aspect: cellular component
Evidence codes: IBA biological aspect of ancestor; IDA direct assay; IEA electronic annotation

Genes annotated directly (3):
- FTSZ2-1 (Tubulin/FtsZ family protein): located in, IDA PMID:22823492; IDA PMID:25731613; IEA
- FTSZ1-1 (homolog of bacterial cytokinesis Z-ring protein FTSZ 1-1): is active in, IBA | located in, IDA PMID:25731613
- FTSZ2-2 (Tubulin/FtsZ family protein): located in, IDA PMID:22823492; IDA PMID:25731613; IEA
